GO term: protein desuccinylation
Species: Mus musculus
Database: Gene Ontology annotations
Description: The removal of a succinyl group (CO-CH2-CH2-CO) from a residue in a peptide or protein.
Identifier: GO:0036048
Parent terms: is a protein deacylation
Child terms with annotated genes: peptidyl-lysine desuccinylation (1)
Aspect: biological process
Evidence codes: IDA direct assay; IMP mutant phenotype; ISO sequence orthology

Genes annotated directly (1):
- Sirt5 (sirtuin 5): involved in, IMP PMID:23806337; IMP PMID:24315375; IDA PMID:24703693; ISO
